# spinal disease

Organism: Mus musculus
Source: Alliance of Genome Resources disease annotations
Further genes annotated only to more specific terms: 443
Evidence codes: IEA electronic annotation; TAS traceable author statement

A bone disease that is located in the spine.

Associated genes (20):
- Akt1 (Akt serine/threonine kinase 1): marker via orthology, IEA based on AKT1 (Hsa)
- Apoa4 (apolipoprotein A-IV): marker via orthology, IEA based on APOA4 (Hsa)
- Bdnf (brain derived neurotrophic factor): marker via orthology, IEA based on Bdnf (Rno)
- Ctsl (cathepsin L): marker via orthology, IEA based on Ctsl (Rno)
- Cx3cl1 (C-X3-C motif chemokine ligand 1): marker via orthology, IEA based on Cx3cl1 (Rno)
- Cx3cr1 (C-X3-C motif chemokine receptor 1): marker via orthology, IEA based on Cx3cr1 (Rno)
- Enpp1 (ectonucleotide pyrophosphatase/phosphodiesterase 1): implicated via orthology, IEA based on ENPP1 (Hsa)
- Flnb (filamin, beta): implicated via orthology, IEA based on FLNB (Hsa)
- Gc (vitamin D binding protein): marker via orthology, IEA based on GC (Hsa)
- Hif1a (hypoxia inducible factor 1, alpha subunit): implicated via orthology, IEA based on HIF1A (Hsa)
- Htr2a (5-hydroxytryptamine (serotonin) receptor 2A): marker via orthology, IEA based on Htr2a (Rno)
- Igf1 (insulin-like growth factor 1): implicated via orthology, IEA based on Igf1 (Rno)
- Il1rl1 (interleukin 1 receptor-like 1): marker via orthology, IEA based on Il1rl1 (Rno)
- Il33 (interleukin 33): marker via orthology, IEA based on Il33 (Rno)
- Kmt2d (lysine (K)-specific methyltransferase 2D): marker via orthology, IEA based on KMT2D (Hsa)
- Mir223 (microRNA 223): marker via orthology, IEA based on MIR223 (Hsa)
- Penk (preproenkephalin): marker via orthology, IEA based on Penk (Rno)
- Tnf (tumor necrosis factor): marker via orthology, IEA based on Tnf (Rno)
- Tnfrsf1b (tumor necrosis factor receptor superfamily, member 1b): implicated via orthology, IEA based on TNFRSF1B (Hsa)
- Tsc1 (TSC complex subunit 1): implicated, TAS (Tsc1<tm1Djk>) PMID:28523278

Identifier: DOID:0060564
Synonyms: spinal diseases
Parent terms: is a bone disease
Child terms with annotated genes: spondylocostal dysostosis (7); atelosteogenesis (2); lethal congenital contracture syndrome (13); chronic recurrent multifocal osteomyelitis (4); autosomal recessive cerebral arteriopathy with subcortical infarcts and leukoencephalopathy 2 (1); vertebral hypersegmentation and orofacial anomalies (2); spondyloepimetaphyseal dysplasia (36); acromesomelic dysplasia, Maroteaux type (1); achondrogenesis type IA (1); X-linked spondyloepiphyseal dysplasia tarda (2); autosomal dominant osteopetrosis 2 (1); Klippel-Feil syndrome (4); KBG syndrome (1); spondylosis (2); high grade glioma (287); spondylitis (46); Spinal Curvatures (49); Spinal Osteophytosis (1); Ossification of Posterior Longitudinal Ligament (2); Spinal Osteochondrosis (2)
